# PDPK1

Organism: Homo sapiens
Source: Harmonizome dataset MSigDB Cancer Gene Co-expression Modules
Set type: co-expressed gene
Association: gene-gene associations by co-expression of genes across collections of microarray samples
Measurement: gene expression by microarray or RNA-seq

3-phosphoinositide dependent protein kinase 1.  (NCBI Entrez Gene Database, 5170)

Genes (74):
- ACR (acrosin)
- ALPG (alkaline phosphatase, germ cell)
- ANKRD12 (ankyrin repeat domain 12)
- APOBEC3C (apolipoprotein B mRNA editing enzyme catalytic subunit 3C)
- ARAF (A-Raf proto-oncogene, serine/threonine kinase)
- ARVCF (ARVCF delta catenin family member)
- BCL3 (BCL3 transcription coactivator)
- CACTIN (cactin, spliceosome C complex subunit)
- CAMK2B (calcium/calmodulin dependent protein kinase II beta)
- CASP2 (caspase 2)
- CEACAM3 (CEA cell adhesion molecule 3)
- CNOT4 (CCR4-NOT transcription complex subunit 4)
- CNPPD1 (cyclin Pas1/PHO80 domain containing 1)
- CNTN1 (contactin 1)
- CPNE6 (copine 6)
- DRG2 (developmentally regulated GTP binding protein 2)
- E2F1 (E2F transcription factor 1)
- EFNA3 (ephrin A3)
- FZR1 (fizzy and cell division cycle 20 related 1)
- GHITM (growth hormone inducible transmembrane protein)
- GIGYF2 (GRB10 interacting GYF protein 2)
- GNL1 (G protein nucleolar 1)
- GP2 (glycoprotein 2)
- GPA33 (glycoprotein A33)
- GPR161 (G protein-coupled receptor 161)
- GPR35 (G protein-coupled receptor 35)
- GPRIN2 (G protein regulated inducer of neurite outgrowth 2)
- GRK2 (G protein-coupled receptor kinase 2)
- GRM4 (glutamate metabotropic receptor 4)
- GSK3A (glycogen synthase kinase 3 alpha)
- GTF2F1 (general transcription factor IIF subunit 1)
- HSF4 (heat shock transcription factor 4)
- HTR2A (5-hydroxytryptamine receptor 2A)
- IGHMBP2 (immunoglobulin mu DNA binding protein 2)
- IGSF9B (immunoglobulin superfamily member 9B)
- INPP5K (inositol polyphosphate-5-phosphatase K)
- IVD (isovaleryl-CoA dehydrogenase)
- KAT7 (lysine acetyltransferase 7)
- KHNYN (KH and NYN domain containing)
- KIF1C (kinesin family member 1C)
- KIF21B (kinesin family member 21B)
- LGALS9 (galectin 9)
- LMTK2 (lemur tail kinase 2)
- LYZL6 (lysozyme like 6)
- M6PR (mannose-6-phosphate receptor, cation dependent)
- MVK (mevalonate kinase)
- NHERF2 (NHERF family PDZ scaffold protein 2)
- NR1H2 (nuclear receptor subfamily 1 group H member 2)
- NUDT3 (nudix hydrolase 3)
- ODF1 (outer dense fiber of sperm tails 1)
- PCBP3 (poly(rC) binding protein 3)
- PDPK1 (3-phosphoinositide dependent protein kinase 1)
- PFKFB2 (6-phosphofructo-2-kinase/fructose-2,6-biphosphatase 2)
- PHIP (PHIP subunit of CUL4-Ring ligase complex)
- PIM1 (Pim-1 proto-oncogene, serine/threonine kinase)
- PLEKHG3 (pleckstrin homology and RhoGEF domain containing G3)
- PNMT (phenylethanolamine N-methyltransferase)
- PRPH (peripherin)
- PTGER3 (prostaglandin E receptor 3)
- RAP1GAP (RAP1 GTPase activating protein)
- RAP1GAP2 (RAP1 GTPase activating protein 2)
- RXRB (retinoid X receptor beta)
- SLC12A4 (solute carrier family 12 member 4)
- TPMT (thiopurine S-methyltransferase)
- TRA2A (transformer 2 alpha homolog)
- TSPO2 (translocator protein 2)
- TUB (TUB bipartite transcription factor)
- UBE3B (ubiquitin protein ligase E3B)
- USP11 (ubiquitin specific peptidase 11)
- VAMP1 (vesicle associated membrane protein 1)
- XRCC2 (X-ray repair cross complementing 2)
- ZBED1 (zinc finger BED-type containing 1)
- ZFPL1 (zinc finger protein like 1)
- ZNF337 (zinc finger protein 337)

Link: http://www.broadinstitute.org/gsea/msigdb/cards/MORF_PDPK1
